Relations of Homo sapiens LINC00305 in MSigDB transcription factor motif sets, through Pathway Commons

LINC00305 has its expression controlled by CEBPD; FOXC1; MAZ; TP53.